Gene set: Nasopharyngeal Angiofibroma
Species: Homo sapiens
Database: Enrichr library DisGeNET
Set type: genes associated with a disease
Resource: https://www.disgenet.org

Genes (10):
APC, AR, FGF2, HRAS, IL6, KIT, PDGFA, SUPT16H, TP53, VEGFA
